Organism: Danio rerio
Source: FishEnrichr library Phenotype GeneRIF Predicted zscore
Set type: genes predicted for the term from their co-expression with genes already linked to it

Genes (109):
ackr3b, adgra2, adgrg6, ajuba, and2, ascl1a, ascl1b, barx1, bhlhe22, boc, cdh2, cdkn1ca, cdon, cnn2, cxcl12b, cyp26b1, dbx1b, dcaf7, dla, dlx1a, dlx2a, dlx3b, dlx4b, dlx5a, dlx6a,
dmrta2, ebf2, ednraa, epha4a, ephb4b, ewsr1a, fgf10a, fgf3, fgfr2, foxc1a, foxc1b, fzd2, fzd7a, gal, gap43, gbx2, gli2a, gli2b, grem2b, hand2, hapln1a, her12, her2, hes1, hey1,
hmx1, hoxd4a, id1, isl2a, itga8, jam3b, klf6a, lfng, lmx1ba, mdka, meis1b, meis3, myo1b, naca, nanos1, neurog1, nog1, notch3, nr2e1, nr2f1a, nr2f1b, nr2f2, nrarpa, otpb, pax9,
pcdh18b, pdgfra, pitx3, plod1a, pou3f2b, prdm12b, prdx1, ptmab, rax, rpl22, rpl36, rps19, s1pr1, selenoh, serpinh1b, shox, six3b, smo, sox11a, sox5, sox9a, sp9, srgap2, tbx2a, tbx2b,
tfap2a, tox, twist1a, twist3, vap, wls, wnt5b, yap1, znf503

Set: GABAergic neuron differentiation
